Organism: Mus musculus (genes given as human orthologs)
Source: Harmonizome dataset MPO Gene-Phenotype Associations
Set type: phenotype
Association: gene-phenotype associations from phenotyping studies of knockout mice
Measurement: association by various assays depending on phenotype

Genes (50):
- IL21R (interleukin 21 receptor)
- CYP7B1 (cytochrome P450 family 7 subfamily B member 1)
- MYSM1 (Myb like, SWIRM and MPN domains 1)
- TNF (tumor necrosis factor)
- NFKB2 (nuclear factor kappa B subunit 2)
- LTA (lymphotoxin alpha)
- RIF1 (replication timing regulatory factor 1)
- CCR6 (C-C motif chemokine receptor 6)
- NFKBIA (NFKB inhibitor alpha)
- DLL1 (delta like canonical Notch ligand 1)
- ICOS (inducible T cell costimulator)
- NFKB1 (nuclear factor kappa B subunit 1)
- SHARPIN (SHANK associated RH domain interactor)
- MAP3K14 (mitogen-activated protein kinase kinase kinase 14)
- RELA (RELA proto-oncogene, NF-kB subunit)
- ATP11C (ATPase phospholipid transporting 11C (ATP11C blood group))
- PIK3CD (phosphatidylinositol-4,5-bisphosphate 3-kinase catalytic subunit delta)
- LIG4 (DNA ligase 4)
- AICDA (activation induced cytidine deaminase)
- MADCAM1 (mucosal vascular addressin cell adhesion molecule 1)
- PARP14 (poly(ADP-ribose) polymerase family member 14)
- IFNG (interferon gamma)
- SPPL2A (signal peptide peptidase like 2A)
- CARD11 (caspase recruitment domain family member 11)
- IL6 (interleukin 6)
- CD40LG (CD40 ligand)
- BACH2 (BACH transcriptional regulator 2)
- HOXC4 (homeobox C4)
- IL6ST (interleukin 6 cytokine family signal transducer)
- GCNT3 (glucosaminyl (N-acetyl) transferase 3, mucin type)
- CCR10 (C-C motif chemokine receptor 10)
- IGHM (immunoglobulin heavy constant mu)
- BATF (basic leucine zipper ATF-like transcription factor)
- POU2AF1 (POU class 2 homeobox associating factor 1)
- RAG2 (recombination activating 2)
- CD79B (CD79b molecule)
- STAT6 (signal transducer and activator of transcription 6)
- LTB (lymphotoxin beta)
- CD83 (CD83 molecule)
- TNFSF13 (TNF superfamily member 13)
- CD40 (CD40 molecule)
- PIGR (polymeric immunoglobulin receptor)
- IL23A (interleukin 23 subunit alpha)
- BST1 (bone marrow stromal cell antigen 1)
- SH3BP2 (SH3 domain binding protein 2)
- ICOSLG (inducible T cell costimulator ligand)
- CD19 (CD19 molecule)
- IL5RA (interleukin 5 receptor subunit alpha)
- PVR (PVR cell adhesion molecule)
- TNFRSF13B (TNF receptor superfamily member 13B)

Set: decreased iga level
less than normal immunoglobulin class A level (Mammalian Phenotype Ontology, MP_0001807)
Link: http://www.informatics.jax.org/searches/Phat.cgi?id=MP:0001807
